mh2 domain binding
Homo sapiens, Harmonizome dataset GO Molecular Function Annotations 2015

Interacting selectively and non-covalently with the MH2 (MAD homology 2) domain of a protein. The MH2 domain is found at the carboxy terminus of MAD related proteins such as Smads. The MH2 domain mediates interaction with a wide variety of proteins and provides specificity and selectivity to Smad function and also is critical for mediating interactions in Smad oligomers. (Gene Ontology, GO_0035500)

Link: http://amigo.geneontology.org/amigo/term/GO:0035500
Set type: molecular function

Genes (1):
- HMGA2 (high mobility group AT-hook 2)
